Organism: Homo sapiens
Source: Probes & Drugs

Targets (6):
- CSNK2A3 (casein kinase 2 alpha 3): biochemical pActivity 9.18
- CSNK2A2 (casein kinase 2 alpha 2): biochemical pActivity 9.18
- CLK2 (CDC like kinase 2): biochemical pActivity 7.49
- CSNK2B (casein kinase 2 beta): biochemical pActivity 9.18
- CSNK2A1 (casein kinase 2 alpha 1): biochemical pActivity 9.18
- ALDH1A1 (aldehyde dehydrogenase 1 family member A1): biochemical pActivity 7.0

Compound: CK2 Inhibitor 2
